ZHX1 (zinc fingers and homeoboxes 1) (part 2 of 2)
Homo sapiens, GTRD 20.06

Method: at least one ChIP-seq meta-cluster of the factor in the promoter, -1000 to +100 bp from the transcription start site

Bound genes, continued:
CSNK1G2, SDHAF3, DDX50, CLN8, ATP9B, PKN3, ESYT2, RTEL1, HMBOX1, SUGT1P4-STRA6LP, SLC39A3, DRC10, ENSG00000257808, SF1, ARL4A, RNF216, IST1, TAF7, SNRPE, FUZ, RNU7-27P, TOB2, RPL37, ZNF143, SSBP1,
ENSG00000267278, TIMCC, FLT3LG, HSBP1, SHB, RNA5SP21, AL392046.1, FTL, UBE2Z, RPL13A, MAP2K4, ZNF629, MIR3678, STT3B, FZD2, PPIP5K2, ELL, HS1BP3, PCMTD1, EMC4, GTF2H3, MKS1, SEM1, USP47, DYNLL1,
C14orf119, AC246785.3, MTPN, TRAPPC2, CIRBP, ENSG00000224043, AGPAT2, PPP3CC, HECTD2, PWP1, PHLDA1, HTR5A, POLR1B, TOB1, ZDHHC12, ZNF391, ZNF507, CHKB-DT, PEF1, EIF3G, SKIC8, TRIT1, PHF20, NUFIP1, CDK11A,
ENSG00000268400, RHBDF1, ENSG00000227671, ENSG00000268858, ENSG00000273432, ZNRD2, PNKP, TIMM22, CNTD1, TMEM135, FBXO31, PCBP1-AS1, ENSG00000272645, COPG1, HTATSF1, NBPF25P, GPR176-DT, ENSG00000263293, GABPB2, ZCCHC4, EXOSC9, UQCC4, INTS9, TMEM79, TCTN1,
ATP5F1E, CRY2, ZNF280D, HAUS2, GUK1, ZNHIT3, DNMT1, ENSG00000228175, CREBZF, GPATCH8, TMEM183A, TLCD1, MAGI3, EFNA3, ETAA1, STMN1, ANKRD26, ID2-AS1, E2F2, AADAT, ENSG00000196295, ZNF621, CELF1, ANKRD36B, DEPDC7,
RNU12, CDC34, HM13, TFPT, KLHL25, PLAAT3, OTUB1, COMT, FGF13, CFAP263, EMSY-DT, LAMP1, TPGS2, SIRT1, SUDS3, TSPYL1, MIR4479, STAG2, EMC1, ENSG00000272980, PCYT1A, ELP2, TEX11, ATG16L1, TARS2,
ZNF346, AC084018.2, EFCAB11, GGCTP1, IGFL4, DNAJB5-DT, AC118553.1, PPP1R14B, C1GALT1, PHOSPHO1, OTULIN-DT, AC106028.2, SPRTN, ENSG00000226944, DNAJC30, KBTBD4, COL5A1, EEF1AKMT1, SNAI2, AL137802.2, PPM1F, GTF2A1-AS1, ZNF721, ENSG00000272921, SREBF2,
H2BC8, EPG5, EMC7, TBCCD1, GABARAP, PPP5D1P, ENSG00000245910, NARF, HLCS, MARCHF2, GOT2, ENSG00000259577, DNAAF19, RBMX, SPSB3, TGFA, HNRNPH3, ZNF678, DYNLT2B, SAP18, LEPR, STRIP1, ENSG00000236677, IRF9, MYO7A,
RNVU1-7, BLTP1, IQCK, USP1, FRG1-DT, BLTP2, ATG13, MLX, STX8, PURB, SNRPA1-DT, AL021878.2, ORMDL3, TRMT5, CMTR2, TEX14, PKN1, PLD3, SNORD12C, GIT2, CHD8, GEMIN2, ENSG00000261832, SLC16A1, TRAFD1,
EIF2B5, ZBTB35, ABCA15P, YIPF4, RRAGA, PPT2, MICOS10, MLF2, RBM17, DDX6, LOC646012, DNAJC11, CLN3, PIP5KL1, POR, DPH3, GUSB, RPL30, ZNF764, SARAF, KIF21A, C2orf42, SETD6, AC006449.6, SEC63,
GPBP1, RUFY2, MEF2A, CYB5D2, PGAM5, EPC1, LINC03040, LOC124900339, ENSG00000279048, HMGXB3, ZNF593, ERMAP, CMTR1, ALKBH7, C1orf74, TRMT44, CAMK2G, MIOS, TIMM13, DIAPH1, NEDD4L, CCPG1, OGFOD3, ENSG00000206828, EEF1G,
FBXO28, NDUFAF8, ARL6IP6, BABAM2, DNAJC28, SPRED1, AC027644.3, RPH3AL, PMPCA, TMEM50B, LDAH, AC009403.2, FRG1CP, GK5, HBP1, PPP2CA, TBC1D32, ENSG00000267120, ENSG00000260101, SURF1, ING1, STMP1, TULP3, PDXK, ATG4B,
REX1BD, MIR5087, LINC01898, ENSG00000267552, ELL3, CYP46A1, NRDC, TIGD6, CTSA, ENSG00000169093, ENSG00000232098, ECD, MRPS31P5, LINC01144, SPTLC1, MFAP3, L3MBTL2, SLC12A2, PTPN4, LMBRD1, PRIM1, CLK4, EEA1, ZNF594-DT, TSLIG2,
TTLL11, FAM220A, FBXO45, NHS, SPOCD1, ZNF185, AC078846.1, RPL36, KNSTRN, ALKBH3-AS1, ACP2, HSPBP1, ENSG00000258677, MOCS3, USP39, MAST1, TRIM33, TTC16, CPLANE2, RNU5E-4P, AMZ2, ARL2-SNX15, CSAD, PTBP3, SLC25A44,
HTD2, KXD1, MATCAP2, RTN4, CENPT, GTSE1, ZNF324, BOLA1, ENSG00000260778, RPS6KB2, HSPA2, DPY30, SCG3, LAMTOR5, DPP9, NOL11, PPP2R2D, NAA60, HSD17B6, TGFBR3, USHBP1, NCEH1, SRRM3, ENSG00000279689, EGR1,
NDUFA11, CKLF, ENSG00000277583, KIAA0513, ERMN, ZC3H7A, GPRC5A, PUF60, OXSM, LRRC74B, SHLD1, IPO13, RABGGTA, TCTN3, PRDX6, TRIAP1, GP1BB, ADNP, AC008572.1, SMARCD1, AC116036.2, TUBA1C, MEX3B, EEPD1, AC011815.1,
ZYG11A, TMEM39A, AP4B1, ENSG00000259053, HAUS5-DT, DECR2, PAFAH1B2, UBE2W, XPO6, AC245014.3, RARG, BLOC1S1, UQCC1, RNU11, TTC39A, P3H2-AS1, CIAPIN1, VIRMA-DT, EIF3A, JAK2, WASL-DT, MAP3K5, DHX35, LINC01126, EIF4G2,
ZNF747-DT, ZFYVE21, SETD4, SCTR-AS1, APAF1, ENSG00000254762, NCAPH2, ZNF398, RPRD1B, HDAC4-AS1, MED14, PELP1, SLC19A2, TRAPPC2L, ZFP91, KDSR, RASGRP3, AMZ2P1, ZNF518A, ENSG00000282827, RFFL, GPT2, SLC38A6, RERE, PCNP,
ENSG00000223398, NUDCD3, DUS4L, RRS1, WDR25, SMDT1, ENSG00000221990, CAGE1, SLC49A4, CAMSAP1, EIF3K, CCNO, AURKAIP1, SLC35A3, TOR1A, NKTR, CASD1, LIN9, URGCP, ZBTB17, RPL8, COIL, MTBP, H4C1, PLEKHG4,
CNIH2, E4F1, RBSN, MEN1, TTC23L, ZDHHC8, UPRT, UBN2, TM2D1, CCDC57, PTOV1-AS1, TNKS2, ENSG00000224505, RAD51C, TTC28-AS1, RANBP6, LTBP3, MRPS16, ZNF23, PELP1-DT, LTN1, LOC730668, TSKU, HCG9, NDUFB6,
EXOSC6, LARS1, LSM14A, STRBP, AP000547.3, ZBTB12, ARPC1A, ENSG00000278952, ZNF511-PRAP1, MIR567, BCL9L, LOC100652758, HEXD, SLC35A5, CALM2, SNRPC, LINC03235, TXNL1, HMGXB4, TBL3, MCM4, FBXL19, TDRD7, CCDC25, FBXL8,
ATF7, METTL6, AC120024.1, MED17, ENSG00000273331, RHOT2, CEP97, NR2F1-AS1, TSNARE1, AC090844.2, AC068831.6, POLH, FAM227B, U2AF1L4, ENSG00000260170, EEF1A1P23, AGO2, TBC1D2, ENSG00000260927, SON, WDR53, HARBI1, ENSG00000283411, CSRNP2, MPC2,
NTMT1, ENSG00000258674, TLCD3B, AC098934.4, CILK1, ITGA2B, SNRNP48, MIS18BP1, FCHO2, EEIG2, LAMTOR5-AS1, AC091271.1, TIMM50, EIF3E, BRWD1, ENSG00000272869, MBD2, UCK2, FTCDNL1, FAM149B1, EIF1AX, TSPAN10, ZNF586, SHPRH, PDAP1,
RPL7L1, AC117394.2, ABT1, LINC00853, ENSG00000251131, ACADSB, LATS1, ADAM15, CRLF3, ABTB2, AC134682.1, FAM151B, PEX19, ARHGEF2, ENSG00000255439, AC026202.2, IFT122, ENSG00000275646, SNORA16A, AP000347.2, RPL22, TMSB10, ZSWIM9, MRPL20-AS1, BUD13-DT,
RPS19, ID2, RORC, NDUFAF1, CNEP1R1, VPS37D, DAGLA, SLC22A23, S100PBP, HCG27, SNORD48, RBPJL, RAB21, MARCHF7, STK3, ZNF540, COG6, OSBPL1A, RNF207, OSBPL9, SF3A3, SELENOM, AKT1S1, NDUFC2-KCTD14, LCN2,
PPP1R37, EEF2K, MRPL10, OIP5-AS1, PRELID3B, SYP, MLLT1, ZCCHC17, NUBPL, PRDM16, CHLSN, PUSL1, LNCATV, LYPLAL1-DT, MRPL28, MYO1D, KLRK1, FBXO5, CNOT11, PPP1R12A, ZNF264, AHI1, ENSG00000266929, ZNF609, SYVN1,
RPS15A, TTC21B, NUP214, NQO2, ENSG00000270136, NUP54, ENSG00000272081, HIF1A, EFHC1, SPG11, B9D2, H2BC6, RIOK1, BROX, DOP1A, FBF1, NFKB2, ENSG00000259784, DENND4A, SUGP2, ENSG00000236514, PDHX, NUDT19, TMEM242, CC2D1A,
NUP37, BMPR1A, COPS7B, SNHG16, ENSG00000270177, ACADS, CDC16, SRA1, RPN1, PTGES3, PTPN7, ATP5F1A, ENSG00000269038, MRRF, AL499627.1, PRRG2, LINC00847, GLRX3, SAFB, IL4I1, ENSG00000272438, RPP40, TMEM9, TAX1BP1-AS1, FASTKD2,
SNHG17, C1orf35, KNOP1, GDPD1, TRMT112, ENSG00000196741, ENSG00000259943, FOXO4, DAND5, RBM26, ENTPD3-AS1, RTF2, PRDX4, DHH-AS1, GNL1, NDUFS7, ENSG00000256100, AAR2, STIM1, ATP5MF-PTCD1, AL356310.1, NXF1, MAP4K3-DT, MAPK8IP3, RPN2,
GPKOW, CEBPB, CEP95, MAPKAPK5, LACTB2-AS1, FAM133B, STRIP2, ZNF26, ENSG00000250264, MDM4, KLHL17, ENSG00000235790, ENSG00000228393, VWA7, NLRP1, POLD3, AQR, BRAF, ALG5, TCFL5, ZFC3H1, SPACA5, CDC6, ZXDC, NDUFS6,
NPTX1, RAP1GDS1, CDC5L, ENSG00000266202, NAF1, FGF14-AS2, TTC33, RFC1, RTL10, ISG20L2, TTLL4, RNF103-CHMP3, RFX3, YBEY, TENT2, ENTR1, TIMM29, RBM14, EIF1AD, SLC38A4-AS1, HASPIN, TPK1, OSER1, DDX17, POLE,
FAM204A, CIDECP1, DHRS3, RALGPS1, DNAJC21, COX18, SLC33A2, RIC1, ENSG00000258101, ICMT-DT, ADSS2, AC002310.4, GCN1, RINT1, PIGU, CLASP1, CCDC116, CDKN2C, COA3, ZC3HAV1L, TSR3, ENSG00000258311, AC125494.1, ZNF444, PCBP2,
NAGLU, ENSG00000261071, FO704657.1, VIM, P4HA1, NABP1, WASL, ADPRS, HADHB, AL627171.1, WDR35, EXOSC2, TRIO, MRPL21, NOL12, SEC24C, DCAF17, RAF1, LINC02432, DIS3L-AS1, ARHGDIA, TMEM161B-DT, MEGF9, KCTD15, WDR35-DT,
WWC3, TARS3, CRAT, PPP1R3E, SPHK1, FBXO42, PET100, STXBP1, PSMC3, RBM12, LOC124904890, SNHG11, TAMM41, TAF3, DARS1, RBM12B, GNL3L, MYL5, LMBR1, XAB2, ANP32B, ENSG00000225506, ISCU, RWDD3, ZDHHC3,
TRCR1, SLC24A1, ST6GALNAC4, NDUFV3, MRPS34, Z94721.1, LOC124906712, UGP2, AC010654.1, TCF12, EXD3, ENSG00000250061, AMBRA1, VCPKMT, TOB1-AS1, MGRN1, RAC3, DCTN2, ENSG00000237298, EIF2A, ENSG00000197536, MAPT, FOSL1, SEPTIN7P13, HERPUD2,
ITPKA, SNORD55, RBBP5, GIN1, ENSG00000242073, SHC1, ZFYVE28, HNRNPUL1, ENSG00000100101, ZFP64, CABIN1, EP400, SSU72-AS1, VIRMA, DYRK4, TMEM184A, SAT1, NSUN4, VEGFA, AC012313.9, DOHH, MIR5689HG, NDUFB10, PXN-AS1, C9orf43,
NDC80, LIPT2-AS1, IFT38, SEPTIN5, FAAP20, AP001107.5, NARF-AS2, SNX2, MOCS2-DT, AC090607.5, ENSG00000263884, MIR933, BTAF1, SHARPIN, PIGX, COQ8A, FNDC3B, LRRC24, SF3B5, AL356441.1, ENSG00000269307, PICART1, ADK, PGAM1, JMJD1C,
SMIM12, RPL17, POMT1, ENSG00000251151, FAM135A, WDR24, SUMF2, FBXW5, RDM1P5, SUCO, WDR90, UCK1, FOXRED1, DDX1, TRAPPC14, RCC1, AL080276.2, HIPK1, RUVBL1-AS1, EIF5A2, UBAC2-AS1, R3HCC1L, SPG21, MTIF2, AL162591.2,
AC002310.2, AARSD1, DAGLB, CHUK, MIRLET7IHG, MRPS27, CYB561A3, KIF3B, CDKN1C, MFSD12, SLC35F6, SLC38A12, ARRDC2, CCDC40, RRS1-DT, PPEF1, HARS2, THAP1, PPCDC, LRRC14, PGS1, CDC14B, FGF18, GAN, AC010198.1,
TRIM46, SYNJ1, PIN1, PTPA, INO80C, P3H2, SECISBP2, TM7SF3, RFX1, UBXN7, KRI1, ITGAE, ANKRD31, LRCH3, CTDNEP1, SUPV3L1, WNT2B, DCAF8, ZMAT5, DNAJC27, HNRNPM, NFYC, LSM7, SLC39A7, CAND2,
ANKMY2, SCAP, AC005332.4, CAMLG, VPS4A, MRPL54, GATC, PRRT3, METTL23, AC005520.5, ENSG00000224358, RNU1-38P, ZNF2, PMPCB, AC053503.5, EBAG9, CAPNS1, ACOX3, APEX2, OPHN1, CCDC77, G6PD, C11orf68, ENSG00000275198, RBKS,
RAD23B, TRIM41, NANP, SAR1A, CIB2, SCAND1, PABPC1, USP15, ENSG00000279799, NRAS, ENSG00000258982, CNTRL, JMJD8, PDCD6, ZNF580, STARD10, PRDM11, NYAP1, TRADD, ENSG00000270673, ATXN1L, RNF7, NR2F1, APIP, YJU2B,
TTC41P, NR1H3, COX19, ATP5MC2, DUSP12, ENSG00000234685, ENSG00000224157, MMADHC, ANKRD33B, ATM, AFG1L, FDXR, PTGES3L, CSNK1G1, ENSG00000263212, ENSG00000267140, KMT2C, FGD6, ALKBH5, ZBTB34, UFSP1, DAB1, TJP3, CNIH1, CHMP2A,
NOP14, ENSG00000269139, SETX, CITED2, AFF1, CNOT3, EIF5, CCDC30, AC022098.4, CYB561, ZNF688, LRSAM1, ZNF341, EXOC3L1, LPCAT3, ENSG00000255568, FLVCR1-DT, PCBD2, ENSG00000276784, GPAA1, NORAD, NECAP2, UBE2M, MED13, PRPF38A,
MICOS10-DT, ZNF607, APC, MYLIP, HEXIM2, UNC5B, TSSK6, NFYA, DDHD2, ENSG00000258017, BAZ2A, SAXO2, WWOX, ATN1, FOCAD-AS1, TRMT2A, IGFLR1, OTULIN, ZNF140, CCDC102B, XPC, AL161785.3, SMIM2-AS1, IGHMBP2, ZNF497,
KANSL1, TMEM101, AIDA, MRPS2, NAE1, ATP6V0D1, SNORD58B, TAL1, CAPRIN1, ROMO1, RBPJ, SPATA2, MAD1L1, ENSG00000239523, CNOT7, NUTF2, PDHB, FSIP1, TRUB1, OTUD5, WEE2-AS1, ENSG00000271119, RILP, CLEC16A, CCDC183,
CDCA2, CANX, DIS3L, LINC01347, ENSG00000272556, TRA2B, GRK4, GPHRA, RMDN3, DCAF13, UQCC6, HECTD3, ENSG00000273179, TNRC6B, EHMT2, ENSG00000254929, XRCC3, FUBP3, MRPL33, STAT3, ENSG00000255508, PARP12, MTCH1, LARP4, AC009961.1,
LOC102723971, SFT2D2, GUSBP11, Metazoa_SRP, TOMM6, MRPS15, ICAM3, FRG1, AL023803.3, AL135905.1, GPR176, AC092720.1, MAP3K7, GTF2I, SRCIN1, TIPARP, RRM1, RAB27A, AC134349.1, BCR, MRPL55, ENSG00000223473, GFOD2, ARFGAP2, ZFX,
FLNC-AS1, FASTKD3, ENSG00000272273, ENSG00000260342, RPL12, ARHGEF2-AS2, ENSG00000279886, NCOA4, ENSG00000258446, HOXC13, RALGAPA1, HPS4, TRMT61B, DUSP18, RNVU1-19, MIB2, ATXN1, ENSG00000197182, KBTBD7, SERINC4, UQCRQ, ARPC4-TTLL3, PRDX5, SSR3, PCBP1,
EXT1, GSS, DRAM1, SMARCD2, PPP4R3B, MORN4, ANO8, SCAF8, ZNF181, RAD23A, OVCA2, ENSG00000234509, CERCAM, FCHSD2, SLX9, CTCF, ZC3H6, AC093512.1, C5orf24, GFER, DNAJC19, CKLF-CMTM1, FEM1B, ENSG00000167807, ELAPOR1,
EFR3A, POLL, NAT9, EXOC2, CTH, POLR3E, CCT6B, RAB3IL1, ENSG00000223768, ARMC6, PRKCSH, ENSG00000234233, ENSG00000229498, FTH1, ZNF383, WDR31, ATG3, ESRP2, PRAME-AS, FLOT1, MIR1293, EXOC8, TPD52L2, TIMM21, C1orf50,
POLD4, KANSL3, ASH2L, WDR7, KDM5C, EDF1, NDUFAF6, PPWD1, BCKDK, GLOD4, CHMP1A, ASB6, HNRNPF, SNX1, VGF, UBE2G1, AP001437.1, TCF25, ATMIN, ENSG00000233396, MAPK14, MINDY4, ARF3, SLC35B4, MGME1,
RNF40, MRM3, ENSG00000274760, SETD9, BBS12, UBFD1, ZFAS1, ELP5, EDEM1, TSEN15, ENSG00000251161, SNRNP200, RBM26-AS1, PAXBP1, ARPC4, PIGL, MRPL57, C19orf47, MPDU1, ENOSF1, SENP1, ENSG00000257800, MPND, TRPC4AP, ARF1,
SERPINB1, ZSCAN21, SEC13, TPX2, ENSG00000283580, NUS1, LEO1, PAXBP1-AS1, AL137856.1, ENSG00000261423, MAML1, NSMCE1-DT, ICMT, DRG2, ENSG00000220347, LOC101929609, ALG3, USP6NL, TEAD1, ADAM11, TBC1D5, PFKM, ENSG00000273189, LUC7L, TSPEAR-AS1,
G6PC3, SMARCA5, CCDC71L, RAB9A, ANKHD1, BTG1, ZNF354A, NUP153, B3GAT3, GLUL, RANBP2, MDP1, POLR3A, ZNF282, DNAJC5, C14orf93, SETD1B, NUDT16-DT, ARL8B, KANSL1-AS1, DEF6, TMEM187, SF3B4, RMC1, MISO1,
DPY19L4, TOMM22, AC093503.1, CCNK, IFRD1, EIF2AK1, ARRDC1-AS1, DHX36, SLC39A9, MED1, CELSR3, FAM76A, EIF2S3, SMARCC2, C8orf76, ASB8, OTUD3, ERCC6L2, PFDN2, ASB15-AS1, ACOT13, UBE2D2, TMEM248, TAP1, EXOC4,
DCTN4, ENSG00000227543, CIZ1, STAU2, ERICH6-AS1, NRAV, SF3A2, HINT3, GOLGA5, FAM241B, PDCD11, PRR4, ZNF337-AS1, CLDN1, ZCCHC7, WSB1, CHMP4B, ATF7-NPFF, COL9A2, TVP23C-CDRT4, ESAM, ENSG00000236751, BMS1P4, PITPNM1, CWC15,
SLC15A4, PPP2CB, SMS, GTF2IRD1P1, EML2, SETD3, ZNF326, EDC4, RANBP9, APTX, FLVCR1, NUCB2, MAP1LC3B, TBC1D17, MKRN3, TEX9, PFAS, NOS3, TAF1B, DDX31, POLR2J4, CCNQ, YAE1-DT, VAMP1, ENSG00000224897,
TMED4, TBC1D22B, MIRLET7I, FHL1P1, NLE1, ELOB, FAM228B, NDUFS3, MTARC2, TATDN2, PSORS1C1, TCAIM, BLOC1S4, CSE1L-DT, ENSG00000200084, TECPR2, WDR27, ZNF768, UBXN2A, TBC1D4, GPR155, IL5RA, NAA50, POLR3D, AK6,
CRADD, TAB1, NUP85, PIERCE1, SRP68, PRANCR, TIPRL, ELMOD3, ENSG00000267001, TPGS1, RUSC1, LINC00886, TAP2, HSD17B14, FBXO21, MIR3667HG, NAA25, TRIM52, BMS1P4-AGAP5, THTPA, SDF2L1, C16orf46, ZNF317, GMPPA, TNFRSF21,
B3GALT1-AS1, MDH2, Z97653.1, C9, MRPS17, IFNAR1, MAFB, USH1G, ENSG00000247199, CLBA1, NDUFA7, ACTR5, SAT1-DT, SAXO1, ENSG00000257155, PRPF40A, HACD2, CAPN2, ENSG00000279879, BRD2, YAE1, CEP128, C8orf33, HERPUD1, WDR26,
GPAM, INO80B-WBP1, MET, SGMS1, TXNRD2, B3GALT4, ATP6V1F, TUBGCP2, ITGB4, CNOT8, BRSK1, FBXO2, ENSG00000249650, CEP72, PSTK, B4GAT1, TTLL12, AC009126.1, ENSG00000283590, BMS1, SLC27A4, PTPRU, SRFBP1, ARID1A, MPDU1-AS1,
LINC03011, ATP2B1, RNVU1-27, MTTP, ENSG00000124593, SIN3B, CCAR1, IMMP1L, DNAJA1, MZF1, MDH1, ASTE1, CA13, MYO5A, RN7SL2, C10orf88, TFAM, ENSG00000272172, ZNF569, ZNF562, FYCO1, MTERF4, BRMS1, MKNK2, PHC3,
ENSG00000272721, NT5C, B9D1, PEX7, CRK, GTF3C3, RNF214, PAK1, OSBP2, RTN4R, PRRC2C, ENSG00000260018, LINC01029, ZNF271P, AC135050.5, NPR1, PEX3, PARD6B, DCAF6, KRAS, LMNB1-DT, EPCIP-AS1, PCGF3-AS1, ENSG00000280303, MIR17HG,
AMACR, ZZEF1, GALK2, EXO1, GFM1, DAD1, ENSG00000270024, SAFB2, TYMS, CUEDC2, ATOSA, HMGN3, TSTD3, RLF, MRGPRG-AS1, NME6, COMMD2, KEAP1, GALNT11, SLC38A2, EHMT1, KBTBD11-OT1, HIPK1-AS1, POFUT4, POLG-DT,
RNF103, CLK2, LINC01409, ID1, TDP1, KDM2B, PIEZO1, MAGOH, ZNF335, SOCS5, ENSG00000260213, LRRC59, SLC27A5, PBX2, QTRT1, ECI1, ZFPL1, EAF1, ZBTB1, OXCT1, METTL3, KDM1A, ENSG00000253603, MIR3912, Y_RNA,
ENSG00000280426, BBC3, AMN1-AS1, TRAF6, TNKS, CCDC86, DYRK1B, CHRNB1, MPI, MAX, GDF9, FAM117A, STOML2, APBA3, KRT7, ENSG00000255136, KIF22, MIR1289-1, CDH13-AS2, RNF168, CEP19, AC026191.1, ZNF789, EVI5, ZBED5,
CFAP52, VPS29, ZSWIM7, RPS19BP1, IFRD2, AL596094.1, COPB2, HNRNPD, IKZF5, BBLN, OXNAD1, SNHG15, LRP3, SET, YWHAE, ENSG00000270761, TLN2, S100A13, ZBED6, ZNF511, C1orf174, EPS8, FAM78A, NOP53, THAP4,
CD55, C18orf54, PDRG1, RICTOR, OARD1, DRC8, UBE2V1, RIOX1, ALAD, TJAP1, AL451085.1, IVNS1ABP, ENSG00000219993, TTC4, TPCN1, NOP9, MIR191, ANKRD10, SLC35E1, HOXC10, GRK2, MRPL16, CD22, OIP5, KAT6A,
PPIA, ANKFY1, H2BC17, WDHD1, GBA1, ODAD3, FBXO24, DHX37, STX18-AS1, PDIA4, RAP2B, S100A1, SPESP1, SEC62, PBK, TIGAR, RHOBTB2-AS1, MRPL39, TRAPPC6B, PKM, ENSG00000111850, TTC17, NSD3, DDX3X, SPECC1,
AHCYL2, PHF8, SYPL1, NDUFV1-DT, AP001160.3, SLC35A4, NSFL1C, PGP, ANXA2R, WDR13, TMEM245, TOP3B, BCRP2, TMEM217, SMAGP, KIF13A, SEMA3B, MRPL1, ENSG00000260498, ZNF850, CDKN2A, FHAD1, RNF135, BLOC1S2, DUS1L,
ANKRD17-DT, GOLGA1, NDUFB11, NIPBL, MTCL2, ARB2A, HSP90AB1, PIK3R3, VTRNA2-1, MARK3, CLDN16, MIR548XHG, MAU2, VAMP2, NIT1, ADGRE3, POLA1, GTF3C6, PTPN1, METTL8, PCGF1, VIM-AS1, EHD1, TOR3A, TBC1D15,
RBIS, UFL1, TTC23L-AS1, PPP1R15A, PKIG, CHCHD3, NSD1, NUP62, ENSG00000267765, ZNF740, ARIH1, RPL10, PPP1R15B, STYXL1, MAPRE2, LINC01399, PRH1-PRR4, SNX5, PML, ARHGEF39, ZNF582-DT, ATF4, AGBL5-AS1, PRDM4, ENSG00000120709,
DCAF1, ENSG00000197912, UQCRFS1-DT, WDR38, RAD52, MRPL30, CPLX1, ETV2, OSCAR, ETV4, EIF1B, EXOC3, B4GAT1-DT, LMTK2, PXMP2, TP53I3, ENSG00000261717, SSR4, NUDT16, LINC02166, DCAKD, ENSG00000269921, NUP205, ENSG00000225138, HOXB5,
MAP4K1, TRMT1L, NCAPG2, PARP1, NDUFV2, KMT5C, RSAD1, N4BP2L2, G2E3, AHI1-DT, GSTP1, PPT2-EGFL8, FAM50B, FOXM1, EIF4B, PPP1R21, MATR3, TOE1, DYNC2H1, UBAC2, DNM1, PPP6R3, ZNF436-AS1, SUGP1, KNTC1,
ENSG00000245958, GTF2IP12, ENSG00000256742, C6orf120, GTF2H4, DENND6A-DT, CIPC, EIF2S2, POP7, ENSG00000277460, AFMID, JMJD4, PIN1-DT, ZNF410, FGFR1OP2, SREK1, TMEM208, ZWILCH, RNF114, SPAG4, RN7SL521P, TK2, NPL, UBE2D3, LZTR1,
RXRA, RNF38, GPATCH11, DIAPH1-AS1, BIRC6, Z93241.1, MFSD8, ANKRD40, ATP23, IFITM2, INTS1, GIPC1, DAB2, CMTM3, TTC23, RNVU1-3, MFN2, NUF2, SMG1P3, MECR, SMIM13, LINC02980, AKAP1-DT, SKAP2, AP1G1,
PRKAG2, PARD6A, WDR73, LINC02615, RUBCN, LIPT2, RAD51-AS1, PRMT6, EMC6, PSMB9, NCSTN, AP4E1, DERL1, TBC1D22A, RPL17-C18orf32, INO80B, TTC32, ERI2, NOM1, ZCWPW2, UQCC3, ASAP2, ENSG00000255254, AC083880.1, DHX40,
EMC10, SIPA1L1, CDK4, INTS14, HINT1, HSF2BP, C19orf48P, OTOP2, WDR77, ARHGAP1, BEND6, VKORC1, ENSG00000228144, LNCOC1, FAM151B-DT, IQUB, RIF1, ENSG00000230530, GSE1, PTDSS2, AP4S1, CHMP1B, ZNHIT2, DDX56, CEP57,
MARCHF10, NPC1, ZMPSTE24, ENSG00000231207, LOC105371062, EIF3M, DFFA, SEPTIN7P2, CCDC12, LINC00620, PANK3, GNPTG, POLR2E, RAB33B-AS1, SLC44A1, GTF2B, FABP5P3, C14orf39, ATAD2, ALDOA, INTS13, PSMC5, AP000936.1, ATP6V0A1, TIPIN,
GGA1, HYPK, TBPL1, PTGER4, ENSG00000247324, LOC124902860, SIDT2, SPRED2, UMAD1, SIL1, NDUFAF4, VPS33B, RSPRY1, MAP4K3, SRSF10, ATP5ME, RPS13, COG8, METTL25B, UQCRC1, HNRNPH1, DRC4, SLX4IP, C9orf163, ATP5MC3,
HBE1, NDUFA6, IREB2, COPS4, MDH1B, UIMC1, VPS16, TCP11L1, PRPF8, WDFY1, NCK1, IRS2, DNAJB5, MAK16, COA6-AS1, LRRC28, RBM42, ENSG00000268061, SAE1, METTL2B, LPXN, LINC03009, GFUS, STX16-NPEPL1, FIBCD1,
DEDD, ARL6IP4, ULBP1, CNP, CAB39L, C12orf76, RNVU1-14, MINCR, SNRPB2, POLR3B, RNU6-9, ENSG00000273049, PRICKLE3, MAP2K2, MOK, ZBTB45, TMBIM6, LIG1, CCDC90B, RAB11FIP5, RN7SL693P, TMEM51-AS1, LMF2, NRF1, ABHD5,
CEP350, ABCC10, SBF2, FASN, ENSG00000273734, RPS20, ENSG00000267334, ZNF524, SNRPD1, SCO2, TAOK1, MAML3, KLHL11, PNPT1, TVP23C, MIR4258, GFM2, WRNIP1, GPSM3, NT5C3A, ERCC6L2-AS1, WDR43, ZNF672, XPNPEP3, EIF2B1,
CATSPERD, CBX3, FSCN1, YY1, BBOF1, GCLM, KCTD6, SNORD46, TK1, ZSCAN2, ZNF687, TRIR, MED22, GDI2, KHK, OSER1-DT, PSMG4, PMAIP1, POFUT2, DDR1, ENSG00000256448, H2AC11, MTG1, NDUFC2, CHIT1,
SOD1, WIPF2, VPS25, GOLPH3, TPTEP1, ENSG00000272772, PLD1, ZCWPW1, C5orf15, NDFIP2-AS1, CTNNB1, ROGDI, CXorf58, RNF139-DT, ENSG00000174840, KNL1, APBB3, LOC124907725, IQCH-AS1, TAF1, ENSG00000246877, DOCK4, EIF2B3, CNOT6, MIR4638,
ATAD2B, ENSG00000214347, WDR82, PRDX1, ENSG00000247699, USP31, TRAF2, NFKBIA, CYB561D1, SNX13, LIX1L-AS1, MCOLN1, DYNLT2, SLC25A1, AP2B1, PDS5B, GRK6, ITCH, MORN5, ZFAND2A, BUD23, MIR2113HG, ENSG00000262879, KLHDC10, RAD51AP1,
NDUFV1, CCDC15, AGBL3, GOLGA8B, PRR3
